Organism: Homo sapiens
Source: Orphanet rare diseases and associated genes

Associated genes (1):
- TAF1 (TATA-box binding protein associated factor 1): disease-causing germline mutation(s), PMID:26637982

Disease: X-linked intellectual disability-global development delay-facial dysmorphism-sacral caudal remnant syndrome
A rare multiple congenital anomalies/dysmorphic syndrome characterized by global developmental delay, intellectual disability, growth retardation, hearing impairment, characteristic facial dysmorphology (including prominent supraorbital ridges, downslanting palpebral fissures, deep-set eyes, long face, sagging cheeks, anteverted nares, and pointed chin), generalized hypotonia, joint hypermobility, gluteal crease with sacral caudal remnant and sacral dimple, and variable neurological features. Various ophthalmic, cutaneous, musculoskeletal, gastrointestinal, and cardiovascular anomalies have also been described.
Identifier: ORPHA:480907
Parent terms: is a Multiple congenital anomalies/dysmorphic syndrome-intellectual disability; is a Genetic multiple congenital anomalies/dysmorphic syndrome-intellectual disability
